release of sequestered calcium ion into cytosol by endoplasmic reticulum
Saccharomyces cerevisiae S288C, Gene Ontology annotations

The directed movement of calcium ion from endoplasmic reticulum to cytosol.

Identifier: GO:1903514
Parent terms: is a release of sequestered calcium ion into cytosol
Aspect: biological process
Evidence codes: IMP mutant phenotype

Genes annotated directly (1):
- CSG2 (mannosylinositol phosphorylceramide synthase regulatory subunit): involved in, IMP (part of endoplasmic reticulum calcium ion homeostasis) PMID:37349354
